# BIOCARTA_VDR_PATHWAY

Organism: Mus musculus
Source: MSigDB 2026.2.Mm, BioCarta pathways

Control of Gene Expression by Vitamin D Receptor. The vitamin D receptor, VDR is the mediator of all genomic actions of vitamin D3 and its analogs. It belongs to a family of ligand induced transcription factors, nuclear receptors (NRs). Vitamin D3 is the main regulator of calcium homeostasis and is critical in bone formation. It is also involved in controlling cellular growth, differentiation and apoptosis, which makes synthetic vitamin D3 analogues interesting for therapy of such diseases as cancer and psoriasis. NRs are comprised of: an amino-terminal activation function domain AF-1; the DNA-binding domain; a hinge region; and a carboxy-terminal ligand-binding domain containing a second activation function, AF-2. VDR acts primarily as a heterodimer with the retinoid X receptor (RXR) on vitamin D response elements (VDREs). It interacts with the transcription machinery and nuclear receptor coactivators or corepressors to regulate target gene activity. NRs coregulators can be divided into 3 major classes: 1)ATP-dependent chromatin remodeling complexes that are involved in the location and association of nucleosomes with DNA; 2) Enzymes that catalyze modifications of histone tails to regulate histone-histone and histone-DNA interactions 3) General transcription factors adaptors that bridge the functions between regulators and basal transcription factors. A novel multifunctional ATP-dependent chromatin remodeling complex c WINAC directly interacts with the vitamin D receptor. It contains BRG1 or hBRM as ATPase subunits as all SWI/SNF complexes do, but it also has subunits associated with DNA replication (TopoII_ and CAF-1p150) and transcript elongation through nucleosomes (FACTP140) not found before in SWI/SNF complexes. WINAC also contains the Williams syndrome transcription factor (WSTF). WSTF appears to function as a platform protein for the assembly of components in WINAC, and it interacts directly with the vitamin D receptor in a ligand-independent manner. WINAC and vitamin Dreceptor are targeted to vitamin D responsive promoters in the absence of ligand to both positively and negatively regulated genes. WINAC may rearrange the nucleosome array around the positive and negative VDREs, thereby facilitating the coregulatory complexes access for further transcription control. Upon ligand binding, two HAT complexes, p160/CBP and TRRAP/PCAF, coactivate the NR function. The p160 proteins (SRC protein family) interact directly with an NR activation surface AF2 and serve as platforms for the recruitment of histone-modifying enzymes, including CBP/p300 and methyltransferases. The SRC/p160 family members SRC-1 and p/CIP, as well as CBP and p300 contain intrinsic histone acetyltransferase activity(HAT). Both the HAT activity and the histone methyltransferase activity may cooperate in histone modification and facilitate nucleosome remodeling and recruitment of transcriptional machinery. A third group of coactivators is represented by thyroid receptor-associated proteins (TRAP)/vitamin D receptor-interacting proteins (DRIP). This complex may play a role by directly contacting the basal transcriptional machinery. As the VDR/RXR heterodimer also represses transcription in a ligand-dependent manner through negative VDRE (nVDRE), a number of corepressor proteins such as NCoR and ALIEN may also be recruited to the surface of the receptor. They, too function as platforms but serve to recruit enzymes such as histone deacetylases. WINAC association with VDR facilitates targeting of a putative corepressor complex to the nVDRE

Members (22):
- Actl6a (actin-like 6A)
- Arid1a (AT-rich interaction domain 1A)
- Baz1b (bromodomain adjacent to zinc finger domain, 1B)
- Carm1 (coactivator-associated arginine methyltransferase 1)
- Chaf1a (chromatin assembly factor 1, subunit A)
- Crebbp (CREB binding protein)
- Ep300 (E1A binding protein p300)
- Kat2b (K(lysine) acetyltransferase 2B)
- Med1 (mediator complex subunit 1)
- Ncoa3 (nuclear receptor coactivator 3)
- Ncor1 (nuclear receptor co-repressor 1)
- Prmt1 (protein arginine N-methyltransferase 1)
- Rxra (retinoid X receptor alpha)
- Smarca4 (SWI/SNF related, matrix associated, actin dependent regulator of chromatin, subfamily a, member 4)
- Smarcc1 (SWI/SNF related BAF chromatin remodeling complex subunit C1)
- Smarcd1 (SWI/SNF related BAF chromatin remodeling complex subunit D1)
- Smarce1 (SWI/SNF related BAF chromatin remodeling complex subunit E1)
- Snw1 (SNW domain containing 1)
- Supt16 (SPT16, facilitates chromatin remodeling subunit)
- Top2b (topoisomerase (DNA) II beta)
- Tsc2 (TSC complex subunit 2)
- Vdr (vitamin D (1,25-dihydroxyvitamin D3) receptor)
